microRNA set: lysosomal protein catabolic process
Species: Homo sapiens
Database: miEAA, miRPathDB GO Biological process mature

microRNAs (1):
hsa-miR-27a-3p
